# TBX10 (T-box transcription factor 10)

Organism: Homo sapiens
Source: ChEA3 tissue library, urinary
Content: genes co-expressed with the factor in samples of this tissue

Co-expressed genes (300):
RP11-796L2.1, OR52M2P, H3P12, RP11-613F7.1, RP11-101B14.1, NECAP1P1, CYCSP34, AC104306.4, PPIL1P1, MTHFD2P3, IPO7P2, NUFIP1P1, GS1-388B5.1, RP11-76H14.5, RP11-1O7.1, AP1B1P2, RPL17P46, TCEAL6, GGT3P, RP11-417L14.1, ARHGAP42P2, RP11-397E7.2, RP11-1H15.1, CTD-2620I22.2, COX6CP15,
MTCO1P39, CTB-1I21.2, TIMM8AP1, VDAC3P1, SUB1P1, RBMXP4, CTA-242H14.1, RPSAP23, RP5-934G17.6, VTI1BP3, C16orf90, RP11-178H8.3, TUBB1P1, RPS6P2, RPL34P31, RP11-452K20.1, RP11-571E6.1, AC006026.9, RP11-59O2.1, RP4-753D5.3, RP4-785J1.1, TARDBPP1, AC087499.5, RP11-334L9.1, AC013399.3,
CYP2A7, AC091304.1, CTD-2031P19.4, RPL41P5, RP11-367J7.4, PABPC1P10, AC004899.3, RP11-341D18.6, GOLM2P1, RP11-700P18.1, RP11-967K21.2, SNRPCP8, AC015977.5, AHCYP2, HSP90B2P, SFPQP1, RP11-42O15.2, AHCYP7, CTD-2033D24.2, RPL23AP91, RHOT1P3, RP11-80H5.5, CTD-3093M3.1, RPS4XP20, PSAT1P2,
RP13-313G19.2, SMIM21, MEIOSIN, RP11-241F15.9, SKA2P1, KASH5, AC002056.3, ASS1P10, CTD-2102P23.1, AC006116.22, RP11-411B10.5, FAUP2, EIF2S3B, ARL2BPP2, RP11-379K17.5, NTRK1, RP11-336N8.2, GGTLC2, HNRNPH1P2, SAR1AP1, TUBB4BP7, GAPDHP29, PA2G4P2, RP11-549B18.3, BX842568.2,
RP11-274B18.3, SULT1D1P, RP11-214N15.5, ASS1P5, RP11-641A6.5, TAB3P1, DNAJC8P1, RP5-1158E12.2, CTD-2200P10.1, ASS1P6, HMGB1P45, PAX4, RP11-958J22.2, RP11-39C10.1, RP11-192C21.3, RP11-58A17.2, AC105402.3, SETP1, AHCYP5, VWA8P1, EEF1DP5, TCP1P1, AC026271.5, FTH1P2, RP11-322A17.1,
BIRC8, HMGN2P40, RP11-759L5.2, HNRNPH1P3, CYCSP42, RIOK3P1, AC009963.6, RP11-807E13.3, RPL7AP60, PPP2R2DP1, RPL23AP66, SUMO1P1, DPP3P1, TTBK1, RP11-795H16.2, HSP90AB6P, CYCSP27, CYCSP48, OR7E162P, HSPD1P3, HSPD1P2, EEF1A1P7, HNRNPA3P16, CTD-2269E23.2, PMPCAP1,
RANP3, RP11-434I12.5, TMEM229A, CLUHP6, ALDH7A1P3, RP11-746M1.8, COPS5P1, RP11-718B12.1, HNRNPA1P8, VDAC1P10, H2BP6, KLHL32, RP1-232L22__B.1, RP3-403A15.1, RP11-359B20.1, RP1-192P9.1, RP11-603K19.1, TOMM20P2, RP5-1068B5.1, DYNLL1P3, AC098824.6, RP11-585F1.8, DHX9P1, RP11-1109M24.13, RP1-179P9.3,
GAPDHP63, TUBB8, PAQR9, MEMO1P3, EEF1B2P2, CCT5P2, GPX6, RP11-92C4.4, CIR1P1, RBMXP1, BRAFP1, GAPDHP51, HNRNPA3P2, CACNG2, RP11-722G7.1, EEF1B2P6, RP11-482L11.1, RP11-37J13.1, AC010132.11, COP1P1, UBE2WP1, GNAI2P1, OR2Y1, RP11-157L3.11, ADCY9,
PAICSP2, RP11-423F24.3, HNRNPA3P15, CH17-232I21.1, RP1-130L23.1, C1DP2, FOXN3P1, ERP29P1, XPOTP1, RP6-218J18.2, RP11-680L20.1, FCF1P4, HNRNPUP1, RP4-673D20.6, RP11-6F2.3, YWHABP1, ATP6V1E1P1, PLEKHA3P1, FTH1P1, AC083862.6, CTD-2122P11.1, CTC-448F2.3, RP5-1041C10.3, AC079753.5, RP11-574F21.3,
RP4-724P12.1, RP11-629O4.1, HMGB3P6, HLA-F, RP11-8J23.1, NRBF2P1, RP4-592A1.2, PSAPL1, TRIM34, EEF1A1P17, USP12PY, CTD-2643K12.1, RP11-814E24.1, RPS19P1, NACA3P, PPIAP19, RP11-420H19.2, RP11-329A14.2, ENTR1P2, VDAC1P11, NUS1P1, EEF1A1P27, WWP1P1, AC079305.5, USP8P1,
TMSB10P2, RP11-440K22.1, GAPDHP44, RP13-347D8.1, RP3-406A7.1, CYCSP29, PFN1P1, RP11-252C24.2, RP11-574M7.2, RP11-109P14.2, CACNG3, GPX1P1, NUTF2P6, RPL7L1P12, POTEJ, ARL6IP1P1, RP11-60C6.8, CBX3P5, RP11-386M24.4, VDAC1P2, EIF3LP2, WDR82P2, TREML2, PTBP1P, RP11-120B7.1,
CBX1P1, CTB-52I2.4, RPL36AP21, CHRNA2, RPL7AP38, PA2G4P1, HSP90AA6P, AC017081.2, UBBP1, EEF1A1P29, RP11-488L18.1, DNAJA1P5, HMGB1P12, RP11-467J12.2, EEF1A1P10, RP11-44N17.1, ASS1P7, NPM1P10, CTAGE11P, FCF1P6, RPS27AP2, BTF3P7, RP11-12A20.7, RAP1BP1, SNX6P1
